Organism: Acinetobacter baumannii AB5075
Source: iModulonDB, dataset precise139
Method: independent component analysis of an RNA expression compendium
Expression variance explained: 0.98%

Member genes:
- ABUW_1572: short-chain dehydrogenase/reductase [Lipid transport and metabolism]
- ABUW_1573: acyl-CoA dehydrogenase [Lipid transport and metabolism]
- ABUW_1574: acyl-CoA ligase [Lipid transport and metabolism]
- ald1 (ABUW_1621): aldehyde dehydrogenase [Energy production and conversion]
- lpdA2 (ABUW_2128): dihydrolipoamide dehydrogenase [Energy production and conversion]
- acoC (ABUW_2129): dihydrolipoamide acetyltransferase [Energy production and conversion]
- acoB (ABUW_2130): acetoin:2,6-dichlorophenolindophenol oxidoreductase subunit beta [Energy production and conversion]
- acoA (ABUW_2131): acetoin:2,6-dichlorophenolindophenol oxidoreductase alpha subunit [Energy production and conversion]
- lipA2 (ABUW_2132): lipoic acid synthetase [Coenzyme transport and metabolism]
- ABUW_3779: short-chain enoyl-CoA hydratase [Lipid transport and metabolism]
- ABUW_3780: acyl-CoA dehydrogenase [Lipid transport and metabolism]
- ABUW_3781: acetyl-coenzyme A synthetase [Lipid transport and metabolism]
- mmsB (ABUW_3782): 3-hydroxyisobutyrate dehydrogenase [Lipid transport and metabolism]
- mmsA1 (ABUW_3783): methylmalonate-semialdehyde dehydrogenase [Energy production and conversion]

iModulon: Acetoin/butanediol iModulon
Function: Acetoin and butanediol catabolic pathways 
Category: Energy metabolism
